negative regulation of RNA catabolic process (GO:1902369)
Homo sapiens, miEAA, GO Annotations indirect mature

microRNAs (2):
hsa-miR-149-5p hsa-miR-196a-5p
